FAM122C
Homo sapiens, miEAA, miRTarBase mature

microRNAs (2):
- hsa-miR-16-5p
- hsa-miR-15a-5p
